# negative regulation of JUN kinase activity (GO:0043508)

Organism: Drosophila melanogaster
Source: FlyEnrichr library GO Biological Process GeneRIF Predicted zscore
Set type: genes predicted for the term from their co-expression with genes already linked to it

Genes (21):
Pak3, pds5, Ge-1, Dark, Cul4, aop, loco, Lam, Vang, SMC1, Hem, cnk, emb, dos, Sec6, kuz, Src42A, cpa, kto, Spc105R, Pi3K92E
